# GPI anchor biosynthetic process (GO:0006506)

Organism: Caenorhabditis elegans
Source: WormEnrichr library Coexpression Predicted GO Biological Process 2018
Set type: genes predicted for the term from their co-expression with genes already linked to it

Genes (89):
aap-1, acl-11, algn-12, aph-1, ate-1, B0041.5, bre-5, C24F3.2, C47E12.2, C49H3.4, C55B6.1, catp-8, ccnk-1, cdk-1, cdk-5, cdk-8, cec-3, cfap-20, cic-1, cogc-2, cogc-6, cope-1, dhhc-3, exo-1, F13H10.3,
F25H9.7, F52C6.3, fan-1, fbxl-2, ggtb-1, gna-2, gphr-1, gro-1, gut-2, hst-2, hyls-1, imp-1, imp-3, inx-14, ire-1, lag-1, lcmt-1, madf-8, mans-4, mif-3, mom-2, mtg-1, mutd-1, nepr-1, nfyc-1,
nop-1, npp-22, nstp-10, ntp-1, ostb-1, patr-1, pen-2, pgap-1, pgs-1, pir-1, pir-2, polk-1, pst-2, R05D3.8, R05G6.5, skpt-1, slc-17.2, smu-1, snpc-1.1, sqv-7, ssup-72, swd-2.2, sws-1, swt-4, T03F1.12,
tbg-1, tbp-1, thk-1, tpk-1, trpp-6, tut-2, ubc-7, unc-69, usp-46, vps-25, vps-51, Y73B6BL.29, ztf-3, ztf-8
